Structure: ABpraappaa
Species: Caenorhabditis elegans
Database: WormBase anatomy annotations
Description: embryonic cell
Identifier: WBbt:0006720
Parent terms: is a embryonic cell

Genes expressed here (4):
- egl-18 (Putative transcription factor egl-18): WBPaper00004833
- elt-6 (Transcription factor elt-6): WBPaper00004833
- ten-1 (EGF-like domain-containing protein;Teneurin-1;Tox-GHH domain-containing protein): WBPaper00025239
- hcp-3 (Histone H3-like centromeric protein hcp-3): uncertain, WBPaper00005281

Genes expressed here: WBPaper00040986 (5):
myrf-2, nhr-171, eor-1, rbm-26, cnd-1
